# INA6

Organism: Homo sapiens
Source: Harmonizome dataset DepMap CRISPR Gene Dependency
Set type: cell line
Association: gene-cell line associations by sensitivity of cell line to gene knockdown
Measurement: relative cell proliferation

Plasma Cell Myeloma cell line (Cancer Dependency Map)

Genes (1229):
C16orf78, TOB2, VSTM4, TPSG1, MYO5C, ANKRD42, HOOK2, IL13, RUNX1T1, ZNF460, GYPC, C1orf21, ZNF550, PTPDC1, ZSCAN1, RGS8, CTNS, TEK, TRIM3, PAK6, SGK3, RETN, WHRN, SGPL1, NXT2,
C10orf53, HSD17B8, ARMCX2, TC2N, XBP1, PAX4, DRC12, SPATA46, ADCY5, THSD7A, SLC26A7, DRC9, ILDR1, PCGF5, MST1R, KHDC1, PIK3C2B, NUB1, PRSS33, SESN2, HERPUD1, BMP3, IBTK, PEMT, ZNF33B,
TLR5, LACTB2, ENC1, DEPDC5, TRPC5, RSRP1, BCORL1, CDKN1A, ABAT, LAT2, TMEM198, ZNF787, TLR4, PLPPR1, MYL6B, NRK, POFUT3, ZNF71, GDPD5, UTP14C, TBX19, RAB40AL, GRB10, MAP7D1, PROS1,
TACR2, ETV3, WNT2B, CA1, SMIM15, ANKRD62, TRIM29, CSPP1, LRRTM3, P2RX1, FAM180A, FAM3D, LCORL, SYT6, H2BW1, FAIM2, STPG4, IL6R, ARGFX, PLCL1, NEU2, MSS51, TSTD1, EYA2, GRM4,
MARCHF8, IL6ST, MOV10L1, PRDM1, SLC26A9, NLRP4, ABCF3, STK17B, PLD2, DUOX2, FAM170B, TATDN2, C19orf67, LUC7L, HTR1E, AKR1A1, P2RY2, ARHGEF17, TESK1, MAP2, ACOT8, CCDC61, WNT16, SVEP1, CCDC125,
GIMAP8, CPA6, ITGA10, ME3, PHF24, S100A13, FER1L6, HTR1B, ZNF318, AMBP, KLK5, OR9G4, TTLL5, KCNK3, APOC3, AFF1, GZMK, NID2, TLDC2, RAB9B, NIPSNAP1, DMXL1, TNK2, HFE, CYBRD1,
IL4, TRPC3, TCF12, OR2AE1, NOX4, DEFA6, PANX1, TRIM34, SHE, DYNC2I1, COL4A4, CNPPD1, LRRC14, CATSPER2, HYAL3, ZNF839, TSNARE1, RORA, UCK1, GNG8, NOTCH2, TSPYL2, KLK9, SNX31, MEF2B,
HMGN3, SAMD11, FKBP5, AMPD1, PNMA6A, COL9A2, MICU1, ALOX5, ARMCX3, CCR10, ABCA1, PIM2, CYB5R5, SMPD1, TMEM64, SPOCD1, MIDEAS, KLK12, COL4A1, RASSF2, EMID1, SLC25A29, ZBTB7C, PCDH10, OPTC,
MTF2, DGKH, KRT39, ZBTB3, CNNM1, MYOG, SLC8A2, OBSCN, ZNF366, ARMCX4, ZNF446, PROK2, GLB1L2, KRT80, HTR3C, SLC35G6, MPV17, IFT122, FANCC, ZNF596, SP140L, KIFC3, HEMK1, MUSTN1, LHFPL6,
TF, ARHGAP45, DNAJB13, SLC4A4, PIP5K1C, PSAP, BFSP2, SCARF2, ZKSCAN3, EVPLL, PTGES, SDR9C7, PARP9, MUC16, GJB7, POU2AF1, PRKAA2, DPPA2, PHOSPHO1, PRAP1, SYT13, ADA2, CHID1, CTTNBP2, FLVCR1,
ANXA6, IFITM1, SHB, CTSD, PDLIM7, CCDC34, ZNF652, RNF115, ATF1, CRACDL, CPPED1, ADGRG1, UBR1, HCN1, STON2, CASP10, TCF3, PIMREG, GNAT1, MINDY1, ANKDD1B, RBMXL3, CHRDL2, NPRL2, ZNF256,
MBLAC2, OR13A1, LZTR1, MYO7A, GPX7, ARHGAP25, HLX, PADI1, SLC25A20, CEMIP, SP5, FUT1, SCAF8, MEI1, NCALD, MAPK10, SLC9C1, ADPRH, IKBKE, TNIP2, PRDM14, MASP1, PCGF1, TPBGL, ESRP2,
SIPA1L2, ATP1A2, CRYGA, TLCD3B, ATPSCKMT, XPO4, KCNK4, NRP2, ATXN1L, CTSE, CCM2L, YIF1B, USP50, NAGA, PLA1A, PACSIN3, KIFAP3, PHC2, IGSF6, FHIP1B, MYOM1, THAP8, ZNF621, SNX11, DYSF,
NT5DC2, HIVEP3, GLB1L3, OSGIN1, CCL2, POU2AF2, CDH24, SPANXN2, DENND6A, TMEM72, GOLGA7, CLCA2, PAQR7, CHD1L, ANKRD6, DVL3, KIF27, KCNQ3, SLC45A2, ACKR5, GPR148, DCC, SERTAD1, ASNSD1, DTD1,
GPT2, SLC22A12, KLHL14, SUPT7L, USHBP1, HEPACAM, ITPRID1, STMN1, ALKBH6, CFAP44, CNR2, SLC9A1, P2RY6, PTBP3, AMFR, MUSK, MEDAG, GRID1, SNX7, PCDHGA5, MAF1, UPK1B, MNT, GJD2, OSTN,
UBXN4, SLC71A1, WDR45, MYT1L, RFFL, TNFAIP8, DCST2, CTRL, USP19, LHFPL1, KHDC4, ELF4, CAMTA2, C2CD5, SLC25A24, HLA-E, WDR86, OR6K3, MARCHF3, PCTP, KLHL1, KCNJ4, IRF4, NIPSNAP2, ATOX1,
SPNS3, CLDN6, PSMB9, BSPRY, NFIA, SAMD14, TEX2, KRT32, TMEM266, CXCL14, TSPAN15, DMRT2, LRRC3B, SPINK7, HEPHL1, ACOT11, ICAM2, PGF, NCOA2, CLIP2, HEXB, AMOT, OR14A16, IFT140, ELMOD3,
GXYLT2, C15orf62, VDR, NAAA, ATP1A3, ARMCX1, SPRED1, TOR1A, DAGLB, GEM, OXSR1, CLSTN3, FOXO1, CYP8B1, ATG101, CC2D2A, LPCAT4, GIT2, UBL4B, ANKRD35, NRGN, GRIN2A, SEC24D, SCGN, NBL1,
FAM193A, TMEM69, XKR7, ZBTB40, EBPL, OCLN, SLC22A13, OR10C1, NRAS, BET1L, ZNF837, VAPA, BCKDHA, SNX30, BLK, CLIC3, GHSR, NFAM1, MUC12, CLDN4, DIP2B, ZNF292, RIMS2, OSM, STARD10,
RTN3, DNAJC14, RSPRY1, TTC36, GPM6B, DPPA5, CFAP418, ZSCAN18, KCNK12, LRRC40, JCHAIN, CALHM4, STAB1, PDE7A, NKX2-4, UBE2K, FOLH1, SP140, TRIM45, KRT9, PER1, EN2, EVPL, OAS2, SLCO2B1,
RFX1, ATP1B2, ZSCAN22, PPM1K, ZNF324B, SEC31B, LARGE2, DAP, BAZ2A, LRRC39, TRA2A, BRME1, PLEKHN1, TNS2, UBE2J1, ZSCAN25, ZNF134, KLK3, FRZB, SGMS1, TLE3, EPHB3, DIO2, TRMT1L, DDX43,
FOXP1, FASLG, KIAA0319, SZT2, BNC1, CELF5, ADARB2, CASR, IL13RA2, KHDC1L, ZNF350, CUEDC1, VAV1, TRIP4, DNMT3A, ZNF80, MORC2, THAP12, H2AC21, REC8, FTCD, KHDC3L, SPATC1, KIAA1191, FBP2,
COX8C, SPINT1, ANKRD26, RETNLB, ANKEF1, RNPEP, DNAAF5, TCL1B, CD6, DNAH12, CDK5RAP2, REX1BD, ITPA, C9orf40, ZNF239, IQCB1, IDH3B, SCD5, LMX1A, SFI1, COL16A1, CCR2, KCNIP1, TMOD1, CNPY2,
AVPR1B, SGCE, H2BW2, KLHL3, TECPR2, FMO2, NEUROD2, VDAC2, NOXA1, SPI1, FBP1, SYAP1, TMPRSS12, TNNI3, EPHX4, ENOPH1, SLC19A1, TEX261, CHST10, GM2A, MTA2, DENND2D, CSF1R, TMIGD3, HSPB2,
SORL1, CDK8, ATP6V0E1, MCTP1, IMPDH1, ZNF875, GRIK5, CTSK, ATG4B, MTCH2, CRYGB, TAP1, MICB, STIMATE, TRIM15, NANOS1, DNAJB11, TMEM161A, SLIT2, ADGRL3, SRM, SLC16A13, CXCL2, MC3R, SLC29A3,
SMIM11, SHMT1, KIAA0319L, ACTR1B, TIMP1, MT3, ST7L, ADAMTSL2, NCBP3, SNX18, GIGYF2, ECPAS, BMF, CALCA, KLF15, NRIP2, SPAG16, PNRC1, CYP4Z1, STOX1, IGFALS, CTNNBIP1, LRRC15, GPX2, CSNK2A2,
IGSF3, CHSY1, RARRES2, PLD5, TMEM236, CHST3, DAZAP1, TAGLN, OR9Q2, GPR84, HAO1, DUSP22, SIK3, SLC27A5, EGFL7, TRMT1, RTP5, ARMC10, UBE2J2, DPRX, LYN, BCAN, OR6K2, TBC1D17, NPR1,
RAB30, CSTF2, CDR2L, GGN, NPL, SMIM17, ORMDL1, APLP2, MSRB1, CERS6, SLC30A2, ANKRD13A, THEM5, CFL2, ZNF655, ITPRID2, HECTD3, SLC13A1, PFKFB2, FITM1, FSIP2, SLC2A2, UBQLNL, GOLGA2, CCDC74B,
ST18, INSYN2B, ZFP30, HHIPL2, CCL16, UPK2, MTF1, CHST8, LRFN2, YJEFN3, PDZK1, PCED1B, POU6F1, XXYLT1, AOC2, FOXH1, SV2A, MAP3K12, SLA2, ARPIN, MIGA2, GTSE1, ADAMTS13, CD247, KLK11,
NDUFAF2, GPR19, ZDHHC18, PPP1R18, WNT9B, SRSF12, SAG, ACP3, BGN, USP3, MAP4, MIEF2, CDCA3, PDCD6, POU2F2, MAP3K7CL, GNG10, DAAM2, UBE3C, NIT1, SERTAD4, RAVER2, SHISA7, FRS3, UBASH3B,
TSSC4, APCDD1L, GABPB2, TRAPPC10, ARHGDIG, ANXA4, DRC1, CERT1, TRIM46, MEF2D, TRIM28, VSTM1, ZNF174, CBX6, PCBP4, SLC14A2, ALAD, RAET1E, ATOSA, SLC39A11, MMP19, HEATR4, MBNL1, RNF181, PET100,
HOMEZ, ZNF548, PPP3CA, SPRED2, ZMYM6, ACE2, SAMD8, DNAJB1, C18orf32, LTC4S, KLHL26, LRRC66, LRRC63, CDCP2, SLC5A2, WFIKKN2, DMAC1, ABRA, KCNJ15, COX15, CFAP299, DHRS4, PPP4R3B, HIVEP1, FABP1,
SELP, VEGFA, LRP10, DNAAF2, FEV, TPRA1, ZNF800, GCK, MBD2, CUL9, LRRC8E, DPYSL4, MBD5, APOB, IFITM2, CFAP65, FSCN2, SS18L1, PLIN4, LRRC71, RHEX, MEGF6, C21orf140, MMEL1, ABHD3,
F10, MUC20, CIITA, PEX39, RBBP9, ART4, TRIM55, IQSEC1, HSPB7, RORB, PLK2, TMEM247, SLAMF8, JHY, BSX, TOR3A, IRS1, TMEM116, TIGD2, GORASP1, PF4, PRDM11, HUS1B, SLC25A33, PTCH2,
MGST1, CAMK1G, NCDN, GPATCH8, COL17A1, MROH7, COX6A2, GAB2, INAVA, CTSG, TGM5, SLC29A4, ITPK1, SH3BP2, SPEM1, OR4C3, ACTN1, STUM, TMEM63A, GARIN5A, CLDN7, EXD2, CRYBG1, TTC9, THEMIS2,
ABTB3, HCRT, THNSL2, MAP10, GRAP2, BLVRA, OSBPL9, RAMP2, TMEM106A, EVC2, ANKRD24, CTRC, TMEM176B, CIART, MAT1A, OR51T1, PARP14, ANKRD31, POU2AF3, ADAMTSL5, C1QTNF5, PQBP1, BIN2, MYO1A, TMEM53,
DCDC2, ANKS3, PLCB3, LIN7C, CLSTN1, TMEM245, OVCA2, DMRTB1, CACYBP, APOA1, STEEP1, EPHB2, EDAR, CYB561D2, MACROH2A1, KPNA2, ETV7, BMPR2, CFAP206, PPCDC, IFT80, GAN, PSORS1C2, UQCC4, MFAP5,
MRPL1, USP11, UBE2G2, MPIG6B, ALS2, PLBD2, CLDND1, CUX2, TBC1D9B, APOBEC3A, FBXL6, NT5E, PTP4A3, PLEKHG2, OR10G3, OR2T27, PTPN5, ZFP36L2, FAHD1, AKAP5, ZBTB25, OR5AK2, SULF1, HPS1, LDLRAD1,
DAG1, ITGA2B, FBXO36, RIBC1, GGT6, CRADD, P4HA3, S100A12, RTKN2, TEX44, TMEM97, CC2D1B, MMP8, MYO16, DDI2, CRYBB1, CLEC10A, SH2D2A, CNP, OR7D4, ARL13A, GPR137B, PCP2, FGFR3, RMND5A,
FIZ1, ASCC2, BLTP3A, KIRREL3, UPP2, TMED5, SPTB, ZNF428, CDHR1, AIP, PEAK1, DYDC2, TMEM26, VOPP1, MMP20, PLEKHF2, ATAT1, IPMK, EFCAB12, TUBB4A, ATP1B3, EEF1D, VCPIP1, TOMM70, LAMB3,
IGSF21, FUS, SLC16A14, GIPC1, EFNA4, ROCK2, ACOX3, SYNGR3, OR8H1, SHC2, AMBN, PRRG2, RNF207, ARL9, RING1, IL1A, SFMBT1, RNF11, PLPPR4, CCDC88C, ZNF609, PRSS53, CEACAM4, MANF, LCNL1,
GJD4, NPNT, ALDH1B1, PACSIN1, SH3GL1, CGN, KATNAL1, ADNP2, SLC25A41, MBL2, CSNK1A1L, GORAB, FRMD6, ARID1A, IL25, BBS4, HRC, HEXIM2, ZNF670, H2AC8, ALKBH7, CACNG8, ANO3, DEPP1, ZNF862,
ZNF581, SMCHD1, ZNF180, TNFRSF25, ZNF683, CHCHD3, CCIN, CHTOP, CALM3, C19orf18, FCGR2A, MTG1, RFX5, MRGPRX2, RNF122, HOOK3, LINGO2, KNG1, TADA2B, ZNF418, PLPP1, KGD4, SPRY4, OSBPL7, HGFAC,
ROR2, SPHK2, SPG7, DPEP2, GPR15, BLTP2, KRTAP13-2, PHTF1, CLN8, TNNI1, PCDH18, TFAP2C, ZNF521, ST3GAL5, F2, PHKG1, RHBDD1, MYBPC3, EXPH5, PET117, BACH2, ZNF485, TARBP2, KRTAP13-3, ST3GAL2,
SLC4A10, MAP3K6, OBSL1, MYH2, HSD11B1L, TBXAS1, CLUH, IFNL3, XKR4, MTRFR, IZUMO2, SLC35B3, GLS, THOC6, SLC26A8, ACTMAP, LYG1, RHO, ADGRG6, OLFML3, IFNB1, GZMH, S100P, ITIH4, H2AZ2,
TTC17, PHGDH, PIGH, PHLDA2, CPNE6, NLGN3, FAM234A, SAP25, SCN8A, MDGA1, STBD1, ZNF586, SMS, RUFY3, CXCR1, DUS3L, YIPF5, MROH6, STK35, NUDT11, KRTAP13-1, RCOR2, TFF3, FKBP1A, VSTM2B,
BAG6, DHDH, IQGAP3, LYSMD1, CROT, KLHL33, ARMCX6, LRCH4, PINK1, PBRM1, ARPP19, CPOX, SLC1A7, HEATR3, SPAM1, NLRP12, WASHC2C, KEAP1, HCRTR1, VAMP2, EDRF1, PPARGC1B, PRSS35, HOXD9, RDH5,
CHKA, TMEM225, DGAT2L6, IL9, POMC, KCNA5, SAMD10, ZNF512B, ADAMTS12, DAZAP2, TP73, WNT8A, HDAC1, POU4F2, NPFFR1, F7, ATF7IP, FAM120AOS, LRRC36, OR5AU1, A1BG, MYL10, ELL2, PRDM8, CDK5,
ADAMTSL4, DOK4, DMPK, SIRPB2, ROCK1, ABHD11, CARM1, RNF215, LOXL3, DAB2, MEN1, NEUROG2, OR1A1, CD164L2, MAST4, PPP1R14A, GNAI3, TWIST2, PRODH2, TMEM201, FASTKD4, ASB14, TAP2, CNBP, SELENOK,
PSME4, C16orf95, SPATA18, LIPT1

Link: https://depmap.org/portal/cell_line/ACH-000512
